uracil DNA N-glycosylase activity (GO:0004844)
Mus musculus, miEAA, GO Annotations indirect mature

microRNAs (7):
mmu-miR-203-3p, mmu-miR-1896, mmu-miR-216b-5p, mmu-miR-466f-3p, mmu-miR-3108-5p, mmu-miR-3470a, mmu-miR-1199-5p
